# COCH

Organism: Homo sapiens
Source: miEAA, miRTarBase mature

microRNAs (22):
- hsa-miR-4306
- hsa-miR-6891-5p
- hsa-miR-3173-3p
- hsa-miR-1301-3p
- hsa-miR-331-3p
- hsa-miR-6820-3p
- hsa-miR-4428
- hsa-miR-4282
- hsa-miR-619-3p
- hsa-miR-1277-5p
- hsa-miR-4477b
- hsa-miR-7851-3p
- hsa-miR-215-5p
- hsa-miR-4644
- hsa-miR-192-5p
- hsa-miR-3163
- hsa-miR-3121-3p
- hsa-miR-615-3p
- hsa-miR-3164
- hsa-miR-5580-3p
- hsa-miR-539-5p
- hsa-miR-185-5p
